Organism: Mus musculus
Source: miEAA, miRBase Seed family mature

microRNAs (1):
mmu-miR-6416-5p

microRNA set: UCCGUAU
